microRNA set: CGGUCGA
Species: Rattus norvegicus
Database: miEAA, miRBase Seed family mature

microRNAs (1):
rno-miR-341
